Organism: Homo sapiens
Source: MSigDB 2026.2.Hs, GO biological process

Members (11):
- RGS9 (regulator of G protein signaling 9)
- GUCA1ANB-GUCA1A (GUCA1ANB-GUCA1A readthrough)
- GUCA1A (guanylate cyclase activator 1A)
- GNB5 (G protein subunit beta 5)
- RGS9BP (regulator of G protein signaling 9 binding protein)
- GRK1 (G protein-coupled receptor kinase 1)
- SLC24A2 (solute carrier family 24 member 2)
- SLC24A4 (solute carrier family 24 member 4)
- GRK7 (G protein-coupled receptor kinase 7)
- ARR3 (arrestin 3)
- SAG (S-antigen visual arrestin)

Set: GOBP_PHOTORESPONSE_RECOVERY
photoresponse recovery
Exact source: GO:0036368
